Organism: Drosophila melanogaster
Source: Gene Ontology annotations
Aspect: biological process
Evidence codes: IMP mutant phenotype

Genes annotated directly (4):
- wisp (wispy): involved in, IMP PMID:18430932
- spn-E (spindle E): involved in, IMP PMID:12154120
- muskelin (muskelin): involved in, IMP PMID:25349405
- aub (aubergine): involved in, IMP PMID:12154120

GO term: oocyte maturation
A developmental process, independent of morphogenetic (shape) change, that is required for an oocyte to attain its fully functional state. Oocyte maturation commences after reinitiation of meiosis commonly starting with germinal vesicle breakdown, and continues up to the second meiotic arrest prior to fertilization.
Identifier: GO:0001556
Parent terms: is a developmental process involved in reproduction; is a cell maturation; part of oocyte development
